GO term: plant epidermal cell differentiation
Species: Arabidopsis thaliana
Database: Gene Ontology annotations
Description: The process in which a relatively unspecialized cell acquires specialized features of a plant epidermal cell.
Identifier: GO:0090627
Parent terms: is a cell differentiation
Child terms with annotated genes: guard cell differentiation (25); root epidermal cell differentiation (158); guard mother cell differentiation (13); sepal giant cell differentiation (4); socket cell differentiation (1); plant epidermal cell fate specification (7)
Aspect: biological process
Evidence codes: IBA biological aspect of ancestor; IEA electronic annotation; IMP mutant phenotype

Genes annotated directly (12):
- ABCB19 (ATP binding cassette subfamily B19): involved in, IMP PMID:35512423; IEA
- PDF2: acts upstream of or within, IMP PMID:12505995 | involved in, IBA
- ATML1 (Homeobox-leucine zipper family protein / lipid-binding START domain-containing protein): acts upstream of or within, IMP PMID:23515472 | involved in, IBA
- BIN4 (double-stranded DNA binding protein): acts upstream of or within, IMP PMID:17951446
- CPC (Homeodomain-like superfamily protein): acts upstream of or within, IMP PMID:12403712 | involved in, IEA
- KCS10 (3-ketoacyl-CoA synthase 10): acts upstream of or within, IMP PMID:10559443
- GCS1 (glucosidase 1): acts upstream of or within, IMP PMID:18503769
- TWD1 (FKBP-type peptidyl-prolyl cis-trans isomerase family protein): involved in, IMP PMID:35512423
- LTP2 (lipid transfer protein 2): acts upstream of or within, IMP PMID:28289427
- NEK6 (serine/threonine-protein kinase NEK5): acts upstream of or within, IMP PMID:17971038
- ABCB1 (ATP binding cassette subfamily B1): involved in, IMP PMID:35512423; IEA
- MUTE (basic helix-loop-helix (bHLH) DNA-binding superfamily protein): acts upstream of or within, IMP PMID:23662679

Genes annotated directly: involved in, IEA (4):
ABCB13, CPL3, CR4, ETC1

Further genes annotated to more specific terms (197):
ABCB4, ACT1, ACT11, ACT12, ACT2, ACT3, ACT4, ACT7, ACT8, AGD1, AGP14, AL6, ANL2, ARAC5, AT1G01910, AT1G24620, AT1G27695, AT1G48550, AT1G71410, AT1G71866, AT1G74800, AT1G76880, AT1G80133, AT2G01060, AT2G18840,
AT2G41970, AT2G42100, AT2G42170, AT2G46810, AT3G01730, AT3G02242, AT3G06440, AT3G11600, AT3G13898, AT3G43960, AT3G56930, AT3G57630, AT3G61950, AT4G01460, AT4G16444, AT4G17810, AT4G21060, AT4G30260, AT4G31170, AT4G31230, AT4G35987, AT4G37810, AT5G06270, AT5G10310, AT5G41950,
AT5G49680, AT5G51310, AT5G61350, AT5G63220, AT5G65590, ATCSLB05, AtHB23, ATN1, AUX1, BHLH32, BIN2, BST1, CDC2, CDKB1;1, CDKB1;2, CHAL, CIPK13, CIPK18, CLL1, CLL2, COW1, CSLD2, CYCA2;3, CYCD3;1, CYCD3;2,
CYCD3;3, CYSC1, D6PK, DEK1, DFB, DL1, DL3, EGL3, EIN2, EMB3011, EPF2, ERMO2, ETC2, EXPA7, FLP, FMA, GAUT10, GAUT11, GCP2, GEM, GL2, GL3, GN, HAM1, HAM2,
HAM3, HB16, HDA18, HKL1, IBR1, IBR10, IBR3, KT1, LGO, LRL1, LRL2, LRL3, LRX1, maMYB, MAP18, MOP10, MRH1, MRH2, MRH6, MYA2, MYB100, MYB22, MYB23, MYB66, MYB88,
NRAMP2, P4H13, P4H2, P4H5, PEN3, PFK3, PI-4KBETA1, PI-4KBETA2, PID, PIN3, PIN6, PIP2;4, PIP5K3, PME3, POM1, PRP3, RAC3, RBR1, RHD1, RHD2, RHD3, RHD4, RHD6, RHL1, RHL2,
RHS13, RHS8, RLP48, ROP2, ROPGEF11, ROPGEF4, RPN10, RRA1, RRA2, RRA3, RSH2, RSH3, RSL1, RSL2, RSL4, RTFL18, SCN1, SCRM2, SHV2, SHV3, SOS4, SPCH, STOMAGEN, TCL1, TCL2,
TCTP, TNO1, TOPP8, TOPP9, TRY, TTG1, TTG2, TUBG1, UBC35, UBC36, UBP14, UTr7, VLN4, VTI13, WRKY75, XEG113, XIB, XIG, XIH, XIK, XXT5, ZFP5
